Organism: Dictyostelium discoideum
Source: Gene Ontology annotations
Aspect: cellular component
Evidence codes: IBA biological aspect of ancestor; IDA direct assay; IEA electronic annotation; ISS sequence or structural similarity

Genes annotated directly (14):
- adcA (FYVE-type zinc finger-containing protein): located in, IDA PMID:21179207
- apm4 (clathrin-adaptor medium chain AP-4): located in, ISS; IEA
- carA-1 (G-protein-coupled receptor): located in, IDA PMID:7628637
- carA-2 (G-protein-coupled receptor): located in, IDA PMID:7628637
- ctsD (cathepsin D): part of, IDA PMID:10523518
- DDB_G0279033 (hypothetical protein): located in, IEA
- DDB_G0292694 (hypothetical protein): located in, IEA
- DDB_G0292878 (hypothetical protein): is active in, IBA | located in, IEA
- fcsA (fatty acyl-CoA synthetase): colocalizes with, IDA PMID:14629118
- mmgt (TMEM32 family protein): located in, ISS
- myoB (class I myosin): is active in, IDA PMID:10973992
- rab5A (Rab GTPase): is active in, IBA | located in, ISS
- sibA (integrin beta A-like protein): located in, IDA PMID:22219373
- vatC (H(+)-transporting ATPase): located in, IDA PMID:10523518

Genes annotated directly: is active in, IBA (13):
DDB_G0286065 DDB_G0276221 DDB_G0285439 DDB_G0268116 rab5B lvsG rabJ rab21 cpras2 DDB_G0276007 rabP rab14 DDB_G0284213

Further genes annotated to more specific terms (8):
- DDB_G0268424 (hypothetical protein)
- DDB_G0285711 (hypothetical protein)
- Dd5P4 (RhoGAP domain-containing protein)
- cpnA (copine A)
- DDB_G0280921 (Phox domain-containing protein)
- pip5k3 (1-phosphatidylinositol-3-phosphate 5-kinase)
- wdr91 (WD40 repeat-containing protein)
- DDB_G0272999 (polycystin-2-like protein)

GO term: early endosome
A membrane-bounded organelle that receives incoming material from primary endocytic vesicles that have been generated by clathrin-dependent and clathrin-independent endocytosis; vesicles fuse with the early endosome to deliver cargo for sorting into recycling or degradation pathways.
Identifier: GO:0005769
Parent terms: is a endosome
Child terms with annotated genes: early endosome membrane (8)
